# positive regulation of TOR signaling

Organism: Candida parapsilosis CDC317
Source: Gene Ontology annotations
Aspect: biological process
Evidence codes: IEA electronic annotation

Any process that activates or increases the frequency, rate or extent of TOR signaling.

Genes annotated directly (2):
- CPAR2_212950 (uncharacterized protein): acts upstream of or within, IEA
- CPAR2_200340 (uncharacterized protein): acts upstream of or within, IEA

Further genes annotated to more specific terms (1):
RHB1

Identifier: GO:0032008
Synonyms: positive regulation of target of rapamycin signaling pathway; positive regulation of target of rapamycin signalling pathway; positive regulation of TOR signaling pathway; positive regulation of TOR signalling pathway; up regulation of TOR signaling pathway; up-regulation of TOR signaling pathway
Parent terms: is a regulation of TOR signaling; is a positive regulation of intracellular signal transduction
Regulates: positively regulates TOR signaling
Child terms with annotated genes: positive regulation of TORC1 signaling (1)
